CHLORPROMAZINE HYDROCHLORIDE
Homo sapiens, DGIdb

Targets (17):
- AR (androgen receptor): DTC
- ATXN2 (ataxin 2): DTC
- BAZ2B (bromodomain adjacent to zinc finger domain 2B): DTC
- CYP1A2 (cytochrome P450 family 1 subfamily A member 2): DTC
- CYP2C19 (cytochrome P450 family 2 subfamily C member 19): DTC
- DRD2 (dopamine receptor D2): inhibitor; ChEMBL
- DRD3 (dopamine receptor D3): inhibitor; ChEMBL
- DRD4 (dopamine receptor D4): inhibitor; ChEMBL
- EHMT2 (euchromatic histone lysine methyltransferase 2): DTC
- GFER (growth factor, augmenter of liver regeneration): DTC
- HTR2A (5-hydroxytryptamine receptor 2A): inhibitor; ChEMBL
- IDH1 (isocitrate dehydrogenase (NADP(+)) 1): DTC
- KCNH2 (potassium voltage-gated channel subfamily H member 2): DTC
- KDM4A (lysine demethylase 4A): DTC
- MPHOSPH8 (M-phase phosphoprotein 8): DTC
- PPARD (peroxisome proliferator activated receptor delta): DTC
- RAD52 (RAD52 DNA repair protein): DTC
